Organism: Homo sapiens
Source: Harmonizome dataset DisGeNET Gene-Disease Associations
Set type: disease
Association: gene-disease associations curated from genetic association studies
Measurement: genetic association by data aggregation from genome-wide association and other genetic association studies

Genes (219):
AMELX, EEF1E1, SLC26A4, SDHD, MIP, SPAG11A, BGLAP, EGF, NOS3, PRLR, GCG, PIK3CG, CD38, HNF1B, CYP19A1, MRGPRX3, SMAD4, CTNNB1, CDH17, SLC12A1, GNAS, PRKAR1A, PCNA, CSE1L, CALCA,
PSMD9, CYP24A1, PRKCA, ARR3, TGFA, ABCC1, AIP, ACTG2, ZNF410, DMD, PIK3CA, ALB, SPP1, GPRC6A, GLI2, RET, ADM, ACP5, IL6, EPHB2, PRKCB, SLC25A20, MAPK1, ACE, MSH3,
PTMS, LRP5, APRT, ASRGL1, MRGPRX1, CFL1, RAPGEF5, SEMA3D, BMPR1A, MAFB, TMED7-TICAM2, CXADR, OXER1, SDHAF2, PIN1, DMP1, HIC1, CORO7, PIK3CB, GCM2, CCL2, GC, EZH2, ALPP, AGT,
CFTR, DERL2, SST, NR3C2, CASR, HPGDS, LRP2, CYP2B6, ZNF197, ATRAID, SPINK1, SEPHS1, FGFR1, TNFRSF11B, CYP27B1, SRY, FZD5, FGF2, CDC73, CACNA1C, KCNJ10, PRRT2, BEST1, SPAG11B, UMOD,
IGFBP3, GRN, GNA11, SLPI, ADAMTS9, ABCB1, JAK2, DBP, OCRL, CEBPB, CRISPLD2, CDKN2C, IGF1, PHEX, TMED7, BRCA2, VDR, TNFRSF11A, ADAM17, LGR6, ALPL, FZD4, IL6R, BCAR1, TNFSF10,
EMP1, TPPP2, KL, NR4A3, PTGS2, IFI27, PLCB3, DCTN6, MTHFR, TAT, PTRH1, MIB1, ZNRD2, CTNND1, ADAMTS4, FOXI1, SDHC, PTGER2, FUZ, G6PD, ESR1, SOST, SMS, FZD1, TNF,
TCF21, WT1, APC, DMPK, TBX4, OSCP1, SLC26A6, HAVCR1, NAT10, TRIM13, CDKN2B, TICAM2, MDM4, LEP, MRGPRX4, LEPR, AP2S1, USP6, MAFK, RASA1, PAF1, ADGRG2, SPG7, LPAR3, CDKN1B,
CYP2R1, PIK3CD, PDLIM3, GAST, PTHLH, IL17A, CCND1, CYP3A4, TP53, IDS, ABCG2, PTH1R, LAMTOR1, PDSS1, CCL27, IL11, PRSS2, PTH, CA2, HRAS, TRPV6, CRP, EGFR, WNT10B, CHGA,
KCNQ1, RGS5, MEN1, TNFSF11, PCLAF, GPR151, REN, UBE2I, FECH, FGF23, SDHB, EPO, CDKN1A, GNA12, MFAP1, PPY, VHL, ATRNL1, NR1I3

Gene list: Hyperparathyroidism
A parathyroid gland disease characterized by an overactivity of the parathyroid glands, leading to an excess of parathyroid hormone in the body. (Human Disease Ontology, DOID_13543)
Link: https://www.disgenet.org/browser/0/1/0/C0020502
